GO term: CTP metabolic process
Species: Canis lupus familiaris
Database: Gene Ontology annotations
Description: The chemical reactions and pathways involving CTP, cytidine triphosphate.
Identifier: GO:0046036
Synonyms: CTP metabolism
Parent terms: is a nucleoside triphosphate metabolic process; is a pyrimidine ribonucleoside triphosphate metabolic process; is a pyrimidine ribonucleotide metabolic process
Child terms with annotated genes: CTP biosynthetic process (20); CTP catabolic process (1)
Aspect: biological process
Evidence codes: IBA biological aspect of ancestor; IEA electronic annotation

Genes annotated directly (2):
- ENTPD7 (ectonucleoside triphosphate diphosphohydrolase 7): involved in, IBA; IEA
- ENTPD4 (ectonucleoside triphosphate diphosphohydrolase 4): involved in, IBA; IEA

Further genes annotated to more specific terms (20):
- CTPS2 (CTP synthase 2)
- LOC102156116 (nucleoside diphosphate kinase A-like)
- NME9 (NME/NM23 family member 9)
- NME7 (NME/NM23 family member 7)
- LOC102151128 (nucleoside diphosphate kinase, mitochondrial-like)
- CAD (carbamoyl-phosphate synthetase 2, aspartate transcarbamylase, and dihydroorotase)
- UCKL1 (uridine-cytidine kinase 1 like 1)
- UCK1 (uridine-cytidine kinase 1)
- NME5 (NME/NM23 family member 5)
- UMPS (uridine monophosphate synthetase)
- LOC483943 (nucleoside diphosphate kinase A-like)
- NME1 (non-metastatic cells 1, protein (NM23A) expressed in)
- NME6 (NME/NM23 nucleoside diphosphate kinase 6)
- CTPS1 (CTP synthase 1)
- NME2 (non-metastatic cells 2, protein (NM23B) expressed in)
- LOC102155863 (nucleoside diphosphate kinase A-like)
- NME4 (NME/NM23 nucleoside diphosphate kinase 4)
- A0A8I3NY31
- UCK2 (uridine-cytidine kinase 2)
- A0A8I3PX73
